microRNA: mmu-miR-6343
Species: Mus musculus
Database: DIANA-TarBase v9

Targets supported by HITS-CLIP (8):
- Dcp2 (decapping mRNA 2)
- Hprt1 (hypoxanthine phosphoribosyltransferase 1)
- Abcg1 (ATP binding cassette subfamily G member 1)
- Trp53inp1 (transformation related protein 53 inducible nuclear protein 1)
- Hsp90ab1 (heat shock protein 90 alpha (cytosolic), class B member 1)
- Samtor (S-adenosylmethionine sensor upstream of mTORC1)
- Heatr3 (HEAT repeat containing 3)
- Tubb5 (tubulin, beta 5 class I)
